# cyclic nucleotide-activated monoatomic ion channel activity

Organism: Gallus gallus
Source: Gene Ontology annotations
Aspect: molecular function
Evidence codes: IEA electronic annotation

Enables the transmembrane transfer of an ion by a channel that opens when a cyclic nucleotide has been bound by the channel complex or one of its constituent parts.

Genes annotated directly (2):
- A0A8V0Y8D1: enables, IEA
- A0A8V0ZJZ3: enables, IEA

Further genes annotated to more specific terms (8):
AQP1 CNGA1 CNGA2 CNGA3 CNGA4 HCN1 HCN2 HCN4

Identifier: GO:0043855
Synonyms: cyclic nucleotide activated ion channel activity; cyclic nucleotide gated ion channel activity; cyclic nucleotide-gated monoatomic ion channel activity
Parent terms: is a ligand-gated monoatomic ion channel activity
Child terms with annotated genes: intracellularly cyclic nucleotide-activated monoatomic cation channel activity (10)
